GO term: regulation of extracellular matrix organization
Species: Sus scrofa
Database: Gene Ontology annotations
Description: Any process that modulates the frequency, rate or extent of extracellular matrix organization.
Identifier: GO:1903053
Synonyms: regulation of extracellular matrix organisation
Parent terms: is a regulation of cellular component organization
Regulates: regulates extracellular matrix organization
Child terms with annotated genes: regulation of extracellular matrix constituent secretion (7); regulation of extracellular matrix disassembly (11); regulation of extracellular matrix assembly (7); negative regulation of extracellular matrix organization (11); positive regulation of extracellular matrix organization (15); regulation of collagen fibril organization (7)
Aspect: biological process
Evidence codes: IEA electronic annotation

Genes annotated directly (2):
- PRDM5 (PR/SET domain 5): involved in, IEA
- RECK (reversion inducing cysteine rich protein with kazal motifs): involved in, IEA

Further genes annotated to more specific terms (29):
- ADTRP (androgen dependent TFPI regulating protein)
- AEBP1 (AE binding protein 1)
- AGT (angiotensinogen)
- BMP2 (bone morphogenetic protein 2)
- CHADL (chondroadherin like)
- COLGALT1 (collagen beta(1-O)galactosyltransferase 1)
- DDR1 (discoidin domain receptor tyrosine kinase 1)
- DDR2 (discoidin domain receptor tyrosine kinase 2)
- DPP4 (dipeptidyl peptidase 4)
- EFEMP2 (EGF containing fibulin extracellular matrix protein 2)
- EMILIN1 (elastin microfibril interfacer 1)
- FAP (fibroblast activation protein alpha)
- FGFR4 (fibroblast growth factor receptor 4)
- GDPD2 (glycerophosphodiester phosphodiesterase domain containing 2)
- IER3IP1 (immediate early response 3 interacting protein 1)
- IL6 (interleukin 6)
- MELTF (melanotransferrin)
- NOTCH1 (notch receptor 1)
- PDPN (podoplanin)
- PLAUR (plasminogen activator, urokinase receptor)
- POPDC1 (popeye domain cAMP effector 1)
- RB1 (RB transcriptional corepressor 1)
- RGCC (regulator of cell cycle)
- RIC1 (RIC1 homolog, RAB6A GEF complex partner 1)
- SMAD4 (SMAD family member 4)
- TGFBR3 (transforming growth factor beta receptor 3)
- TNFRSF1A (TNF receptor superfamily member 1A)
- TNFRSF1B (TNF receptor superfamily member 1B)
- TNXB (tenascin XB)
